resistance to chemicals: decreased (Honokiol)
Candida albicans SC5314, Candida Genome Database phenotype annotations

Parent terms: is a resistance to chemicals: decreased

Genes whose perturbation gives this phenotype (1):
- CNB1 (calcineurin regulatory subunit B): null, homozygous diploid, classical genetics PMID:29913547
